Relations of Homo sapiens EBNA1BP2 in curated interaction databases, through Pathway Commons

EBNA1BP2 interacts with AATF (BioGRID) [PMID 26344197]; ACE2 (BioGRID) [PMID 36057605]; ADARB1 (BioGRID) [PMID 24778252, 33961781]; ADNP (BioGRID) [PMID 22939629]; AGO1 (IntAct) [PMID 17932509]; AGO2 (IntAct) [PMID 17932509]; ANLN (BioGRID) [PMID 31586073]; ANOS1 (BioGRID) [PMID 33961781]; APEX1 (BioGRID) [PMID 34079125]; API5 (BioGRID) [PMID 22939629, 27684187]; ARHGAP19 (BioGRID) [PMID 32203420]; ARHGAP24 (BioGRID) [PMID 32203420]; ARHGEF10L (BioGRID) [PMID 32203420]; ARHGEF19 (IntAct/BioGRID) [PMID 32203420]; ARHGEF4 (IntAct/BioGRID) [PMID 32203420]; ARL4D (BioGRID) [PMID 35844135]; ATF1 (BioGRID) [PMID 29884807]; ATF2 (BIND) [PMID 15546613]; AXL (IntAct/BioGRID) [PMID 35384245]; BIRC3 (BioGRID) [PMID 30948266]; BRCA1 (BioGRID) [PMID 25184681, 26831064]; BRD4 (BioGRID) [PMID 31239290]; BRD7 (BioGRID) [PMID 30940648]; BRIX1 (IntAct/BioGRID) [PMID 22939629, 26186194, 26344197, 28514442, 32296183, 33961781 and 1 more]; BTF3 (BioGRID) [PMID 33644029].
EBNA1BP2 interacts with CAND1 (IntAct/BioGRID) [PMID 21145461]; CCDC137 (BioGRID) [PMID 33961781]; CCDC140 (BioGRID) [PMID 33961781]; CCNF (BioGRID) [PMID 33729478]; CDH1 (BioGRID) [PMID 25468996]; CEBPZ (BioGRID) [PMID 26344197]; CENPA (BioGRID) [PMID 34079125]; CEP164 (IntAct/BioGRID) [PMID 26638075]; CEP70 (IntAct/BioGRID) [PMID 32296183]; CFTR (IntAct/BioGRID) [PMID 26618866]; CHCHD1 (BioGRID) [PMID 32877691]; CHD3 (BioGRID) [PMID 28977666]; CHD4 (BioGRID) [PMID 28977666]; CHMP4B (BioGRID) [PMID 31586073]; CIT (BioGRID) [PMID 31586073]; CNBP (IntAct/BioGRID) [PMID 17353931, 28514442, 33961781]; COPS5 (IntAct/BioGRID) [PMID 21145461]; CUL1 (IntAct/BioGRID) [PMID 21145461]; CUL3 (IntAct/BioGRID) [PMID 21145461, 35563538]; CUL7 (BioGRID) [PMID 24711643]; DCAF4 (BioGRID) [PMID 37689310]; DCTN1 (IntAct/BioGRID) [PMID 26638075]; DDRGK1 (BioGRID) [PMID 32807901]; DDX18 (BioGRID) [PMID 26344197]; DDX21 (BioGRID) [PMID 26186194, 33961781].
EBNA1BP2 interacts with DDX23 (BioGRID) [PMID 34079125]; DDX24 (BioGRID) [PMID 26344197]; DDX56 (BioGRID) [PMID 26344197]; DHX15 (BioGRID) [PMID 22939629, 26344197]; DNAJB6 (BioGRID) [PMID 33957083]; DNAJC9 (BioGRID) [PMID 33957083]; DOT1L (IntAct/BioGRID) [PMID 26496610, 35850772]; DRG1 (BioGRID) [PMID 35271311]; E2F1 (BIND) [PMID 11799066, 11799067, 15706352, 15731768]; E2F2 (BIND) [PMID 15706352]; E2F3 (BIND) [PMID 15706352]; E2F4 (BIND) [PMID 11799066, 11799067, 15525513, 15706352, 15782160, 15861133]; EED (BioGRID) [PMID 24457600]; EFTUD2 (BioGRID) [PMID 28515276]; EGR2 (BIND) [PMID 11909874]; EGR3 (BIND) [PMID 11909874]; EIF2AK2 (IntAct/BioGRID) [PMID 21903422, 32707033]; EIF2B4 (BioGRID) [PMID 22939629]; EIF3E (IntAct/BioGRID) [PMID 26496610]; EIF6 (BioGRID) [PMID 22939629, 26344197, 34079125]; ELF3 (IntAct/BioGRID) [PMID 35140242]; EMC4 (BioGRID) [PMID 27342126]; EP300 (BioGRID) [PMID 33742100]; EPHA1 (IntAct/BioGRID) [PMID 35384245]; FAM9B (IntAct/BioGRID) [PMID 25416956, 32296183].
EBNA1BP2 interacts with FBL (IntAct/BioGRID) [PMID 22939629, 26344197, 29568061, 34079125]; FBXW7 (BioGRID) [PMID 21220517]; FGF11 (BioGRID) [PMID 28027390]; FGF3 (BioGRID/HPRD) [PMID 11438656]; FOXM1 (BIND) [PMID 15654331]; FOXO1 (BioGRID) [PMID 36964488]; FTSJ3 (BioGRID) [PMID 22939629, 26344197]; FUS (BioGRID) [PMID 29884807]; FZR1 (BioGRID) [PMID 33306668]; GABARAPL2 (IntAct) [PMID 20562859]; GLI4 (BioGRID) [PMID 33961781]; GMIP (IntAct/BioGRID) [PMID 32203420]; GNL3 (BioGRID) [PMID 22939629]; GPATCH4 (IntAct/BioGRID) [PMID 28514442, 33961781]; GRB10 (IntAct/BioGRID) [PMID 31980649]; GRSF1 (BioGRID) [PMID 32877691]; GSK3A (BioGRID) [PMID 21220517]; GTPBP4 (BioGRID) [PMID 26344197]; H1-1 (IntAct/BioGRID) [PMID 26186194, 28514442, 33961781]; H1-2 (BioGRID) [PMID 33961781]; H1-4 (IntAct/BioGRID) [PMID 26186194, 28514442, 33961781]; H1-6 (BioGRID) [PMID 33961781]; H2AB2 (BioGRID) [PMID 33961781]; H2AB3 (BioGRID) [PMID 33961781]; H2AC20 (BioGRID) [PMID 33961781].
EBNA1BP2 interacts with H2AC4 (BioGRID) [PMID 27248496]; H2AC8 (BioGRID) [PMID 27248496]; H2BC10 (BioGRID) [PMID 34079125]; H2BC3 (BioGRID) [PMID 27248496]; H2BC4 (BioGRID) [PMID 34079125]; H2BC6 (BioGRID) [PMID 34079125]; H2BC7 (BioGRID) [PMID 34079125]; H2BC8 (BioGRID) [PMID 34079125]; H3C1 (IntAct/BioGRID) [PMID 29568061, 34079125, 36089195]; H3C10 (IntAct/BioGRID) [PMID 29568061, 34079125, 36089195]; H3C11 (IntAct/BioGRID) [PMID 29568061, 34079125, 36089195]; H3C12 (IntAct/BioGRID) [PMID 29568061, 34079125, 36089195]; H3C2 (IntAct/BioGRID) [PMID 29568061, 34079125, 36089195]; H3C3 (IntAct/BioGRID) [PMID 29568061, 34079125, 36089195]; H3C4 (IntAct/BioGRID) [PMID 29568061, 34079125, 36089195]; H3C6 (IntAct/BioGRID) [PMID 29568061, 34079125, 36089195]; H3C7 (IntAct/BioGRID) [PMID 29568061, 34079125, 36089195]; H3C8 (IntAct/BioGRID) [PMID 29568061, 34079125, 36089195]; H4C1 (BioGRID) [PMID 30804502]; H4C11 (BioGRID) [PMID 30804502]; H4C12 (BioGRID) [PMID 30804502]; H4C13 (BioGRID) [PMID 30804502]; H4C14 (BioGRID) [PMID 30804502]; H4C15 (BioGRID) [PMID 30804502]; H4C16 (BioGRID) [PMID 30804502].
EBNA1BP2 interacts with H4C2 (BioGRID) [PMID 30804502]; H4C3 (BioGRID) [PMID 30804502]; H4C4 (BioGRID) [PMID 30804502]; H4C5 (BioGRID) [PMID 30804502]; H4C6 (BioGRID) [PMID 30804502]; H4C8 (BioGRID) [PMID 30804502]; H4C9 (BioGRID) [PMID 30804502]; HBP1 (BioGRID) [PMID 29911972]; HDAC11 (IntAct/BioGRID) [PMID 23752268]; HDGF (IntAct/BioGRID) [PMID 21907836]; HDLBP (BioGRID) [PMID 36244648]; HNRNPU (IntAct/BioGRID) [PMID 26496610]; HSPA8 (BioGRID) [PMID 26186194]; IFI16 (IntAct/BioGRID) [PMID 25665578, 25693804, 31665637]; ILF3 (BioGRID) [PMID 33961781]; ING4 (IntAct/BioGRID) [PMID 26496610]; JARID2 (BIND) [PMID 15542826]; JUN (BIND/IntAct) [PMID 15546613, 25609649]; KDM5A (BIND) [PMID 15949438]; KIF23 (BioGRID) [PMID 31586073]; KLF12 (IntAct/BioGRID) [PMID 35140242]; KLF15 (IntAct/BioGRID) [PMID 35140242]; KLF6 (IntAct/BioGRID) [PMID 35140242]; KLF9 (IntAct/BioGRID) [PMID 35140242]; KMT5A (IntAct/BioGRID) [PMID 24981860].
EBNA1BP2 interacts with KNOP1 (IntAct/BioGRID) [PMID 28514442, 33961781]; KRR1 (BioGRID) [PMID 26344197]; KSR1 (IntAct/BioGRID) [PMID 30021884]; L1TD1 (IntAct) [PMID 25702638]; LARP7 (BioGRID) [PMID 26725010]; LHX2 (IntAct/BioGRID) [PMID 35140242]; LIN28A (IntAct/BioGRID) [PMID 24778252, 33961781, 34816099]; LIN28B (BioGRID) [PMID 33961781]; LMTK2 (IntAct/BioGRID) [PMID 35384245]; LMTK3 (IntAct/BioGRID) [PMID 35384245]; LYAR (IntAct/BioGRID) [PMID 17353931, 33961781]; MACROH2A2 (IntAct/BioGRID) [PMID 28514442, 33961781]; MAFB (BioGRID) [PMID 31822558]; MAGEB2 (BioGRID) [PMID 33961781]; MAK16 (IntAct/BioGRID) [PMID 28514442, 33961781]; MAP3K14 (IntAct/BioGRID) [PMID 32707033]; MAP4K3 (BioGRID) [PMID 32640226]; MAST1 (IntAct/BioGRID) [PMID 32707033]; MBD1 (BIND) [PMID 14633992]; MECP2 (BIND) [PMID 14633992]; MED6 (BIND) [PMID 15808511]; MEN1 (BioGRID) [PMID 35850772]; METTL14 (IntAct/BioGRID) [PMID 29507755]; MINK1 (BioGRID) [PMID 32640226]; MNDA (IntAct/BioGRID) [PMID 25665578].
EBNA1BP2 interacts with MPHOSPH10 (BioGRID) [PMID 26344197]; MRPL11 (BioGRID) [PMID 32877691]; MRRF (BioGRID) [PMID 32877691]; MRTO4 (BioGRID) [PMID 26344197]; MST1R (IntAct/BioGRID) [PMID 35384245]; MTDH (IntAct/BioGRID) [PMID 34591612]; MTMR2 (BioGRID) [PMID 27432908]; MYBBP1A (BioGRID) [PMID 33961781]; MYC (BioGRID) [PMID 29467282, 35013218, 36424410]; MYCN (BioGRID) [PMID 35013218]; MYLK2 (IntAct/BioGRID) [PMID 31980649]; NAA40 (BioGRID) [PMID 33916271]; NBR1 (BioGRID) [PMID 33545068]; NCL (IntAct/BioGRID) [PMID 26344197, 27049334, 28514442]; NEIL1 (BioGRID) [PMID 33961781]; NEK4 (IntAct/BioGRID) [PMID 25798074]; NHLH1 (IntAct/BioGRID) [PMID 35140242]; NIFK (BioGRID) [PMID 26344197, 34079125]; NLE1 (BioGRID) [PMID 37689310]; NOC2L (BioGRID) [PMID 26344197]; NOC3L (BioGRID) [PMID 26344197]; NOL12 (BioGRID) [PMID 26186194]; NOL6 (BioGRID) [PMID 26344197]; NOP2 (BioGRID) [PMID 22939629, 26344197, 33961781]; NOP53 (IntAct/BioGRID) [PMID 28514442].
EBNA1BP2 interacts with NOP56 (IntAct/BioGRID) [PMID 12777385, 22939629, 26344197, 26496610, 34079125]; NOP58 (BioGRID) [PMID 22939629]; NPM1 (IntAct/BioGRID) [PMID 26186194, 28514442, 33961781, 35271311]; NPM3 (BioGRID) [PMID 33961781, 35271311]; NR2C2 (BioGRID) [PMID 30463901]; NSA2 (BioGRID) [PMID 26344197]; NUP43 (BioGRID) [PMID 37689310]; NUPR1 (BioGRID) [PMID 32780723]; NXF1 (BioGRID) [PMID 22939629]; OBSL1 (BioGRID) [PMID 24711643]; OPTN (IntAct) [PMID 20195357]; OTUB1 (BioGRID) [PMID 18954305]; PARP1 (BIND/BioGRID) [PMID 15808511, 34079125]; PAXIP1 (BioGRID) [PMID 22990118]; PCBP1 (BioGRID) [PMID 27684187]; PDGFB (IntAct/BioGRID) [PMID 28514442, 33961781]; PES1 (BioGRID) [PMID 25825154, 26344197]; POLR1C (BioGRID) [PMID 26344197]; POLR1E (BioGRID) [PMID 34079125]; POLR1G (BioGRID) [PMID 34079125]; POLR2A (BIND) [PMID 15899964]; POP1 (BioGRID) [PMID 24778252]; PPP1CC (BioGRID) [PMID 30344098]; PRC1 (BioGRID) [PMID 31586073]; PRKRA (BioGRID) [PMID 24778252, 33961781].
EBNA1BP2 interacts with PRPF8 (BioGRID) [PMID 28515276]; PRR11 (IntAct/BioGRID) [PMID 26186194, 28514442]; PTPN6 (BioGRID) [PMID 27432908, 28675297]; PUM3 (IntAct/BioGRID) [PMID 26344197, 28514442, 33961781]; PURG (BioGRID) [PMID 33961781]; RACK1 (BioGRID) [PMID 35271311]; RAD18 (BioGRID) [PMID 31076518]; RAF1 (BioGRID) [PMID 36244648]; RANBP9 (BioGRID) [PMID 35833506]; RARA (BioGRID) [PMID 26186194, 28514442, 33961781, 35271311]; RB1 (BIND) [PMID 15949438]; RBL2 (BIND) [PMID 15525513, 15861133]; RBM19 (BioGRID) [PMID 33961781]; RBM28 (BioGRID) [PMID 33961781]; RBM34 (BioGRID) [PMID 26344197]; RBM39 (BioGRID) [PMID 28302793]; RBM4 (IntAct/BioGRID) [PMID 28514442, 33961781]; RBM8A (BioGRID) [PMID 35271311]; RC3H2 (BioGRID) [PMID 30209976]; RECQL4 (BioGRID) [PMID 29229926]; REXO4 (BioGRID) [PMID 33961781]; RHOBTB1 (BIND) [PMID 15949438]; RIOK1 (BioGRID) [PMID 21081503]; RNF113A (BioGRID) [PMID 35819319]; RNF151 (BioGRID) [PMID 33961781].
EBNA1BP2 interacts with RNF4 (BioGRID) [PMID 29180619]; RNF8 (BioGRID) [PMID 35831895]; RPF2 (BioGRID) [PMID 26344197]; RPL10 (IntAct/BioGRID) [PMID 26496610]; RPL11 (BioGRID) [PMID 26344197, 33961781, 35271311]; RPL13 (BioGRID) [PMID 26186194, 33961781]; RPL13A (BioGRID) [PMID 33961781]; RPL14 (BioGRID) [PMID 26186194]; RPL15 (BioGRID) [PMID 33961781]; RPL17 (BioGRID) [PMID 33961781]; RPL18 (IntAct/BioGRID) [PMID 28514442, 33961781]; RPL18A (IntAct/BioGRID) [PMID 28514442, 33961781]; RPL23AP32 (BioGRID) [PMID 33961781]; RPL26 (BioGRID) [PMID 33961781]; RPL27 (BioGRID) [PMID 26186194]; RPL27A (IntAct/BioGRID) [PMID 26186194, 28514442, 33961781]; RPL28 (BioGRID) [PMID 33961781]; RPL3 (IntAct/BioGRID) [PMID 26186194, 28514442, 33961781]; RPL30 (IntAct/BioGRID) [PMID 28514442, 33961781]; RPL31 (BioGRID) [PMID 22939629, 34079125]; RPL34 (BioGRID) [PMID 26186194]; RPL36 (BioGRID) [PMID 33961781]; RPL37A (IntAct/BioGRID) [PMID 28514442, 33961781]; RPL4 (BioGRID) [PMID 33961781]; RPL5 (BioGRID) [PMID 22939629, 35271311].
EBNA1BP2 interacts with RPL6 (BioGRID) [PMID 26186194]; RPL7 (BioGRID) [PMID 22939629]; RPL7A (IntAct/BioGRID) [PMID 28514442, 33961781]; RPL8 (IntAct/BioGRID) [PMID 26186194, 28514442, 33961781]; RPLP0 (BioGRID/HPRD) [PMID 16169070, 33961781]; RPS16 (BioGRID) [PMID 35271311]; RPS24 (BioGRID) [PMID 34079125]; RPS6 (IntAct/BioGRID) [PMID 22939629, 29568061, 34079125]; RPS8 (IntAct/BioGRID) [PMID 26186194, 28514442, 33961781]; RPS9 (IntAct/BioGRID) [PMID 28514442, 33961781]; RRP1B (IntAct) [PMID 20926688]; RRP7A (BioGRID) [PMID 22939629]; RRP8 (IntAct/BioGRID) [PMID 28514442, 33961781]; RRS1 (BioGRID) [PMID 22939629, 26344197]; RSL1D1 (BioGRID) [PMID 33961781]; RYBP (IntAct) [PMID 34316702]; SAP18 (BioGRID) [PMID 22939629]; SCARB2 (IntAct/BioGRID) [PMID 30833792]; SIRT7 (BioGRID) [PMID 22586326]; SMARCA4 (BIND) [PMID 15780937]; SMURF1 (BioGRID) [PMID 34662580]; SNIP1 (BioGRID) [PMID 30404004]; SNRNP40 (BioGRID) [PMID 37689310]; SNRNP70 (BioGRID) [PMID 29802200]; SNW1 (IntAct/BioGRID) [PMID 20467437].
EBNA1BP2 interacts with SOX17 (IntAct/BioGRID) [PMID 26496610]; SOX2 (IntAct/BioGRID) [PMID 35140242]; SP7 (IntAct/BioGRID) [PMID 35140242]; SRP14 (BioGRID) [PMID 33961781]; SRP68 (IntAct/BioGRID) [PMID 28514442, 33961781, 35271311]; SRP9 (BioGRID) [PMID 35271311]; SRPK1 (IntAct/BioGRID) [PMID 32707033]; SRPK2 (IntAct/BioGRID) [PMID 32707033, 33961781]; SRPK3 (IntAct/BioGRID) [PMID 23602568, 32707033, 33961781]; SRSF1 (BioGRID) [PMID 33961781]; SRSF4 (BioGRID) [PMID 33961781]; SRSF5 (BioGRID) [PMID 33961781]; SRSF6 (BioGRID) [PMID 33961781]; STAU1 (BioGRID) [PMID 29395067, 36232890]; SURF6 (BioGRID) [PMID 26344197, 33961781]; SUZ12 (BioGRID) [PMID 24457600]; SYK (IntAct/BioGRID) [PMID 32707033]; SYNCRIP (IntAct/BioGRID) [PMID 26496610]; TAF1 (BIND) [PMID 15899964, 15988478]; TEK (IntAct/BioGRID) [PMID 35384245]; TES (BioGRID) [PMID 28378594]; THAP7 (BioGRID) [PMID 26186194]; THRA (BIND) [PMID 15808511]; TLX3 (IntAct/BioGRID) [PMID 35140242]; TMPO (BioGRID) [PMID 28902428].
EBNA1BP2 interacts with TNIP2 (BioGRID) [PMID 27609421]; TP53 (BioGRID) [PMID 23443559]; TPM2 (IntAct/BioGRID) [PMID 26186194, 28514442, 33961781]; TRIM67 (BioGRID) [PMID 36215168]; UBE2C (IntAct) [PMID 19549727]; VCAM1 (IntAct) [PMID 22623428]; WDR12 (BioGRID) [PMID 26344197]; WDR46 (BioGRID) [PMID 28514442, 33961781]; WWP2 (BioGRID) [PMID 31048545]; XPC (IntAct) [PMID 34591642]; ZBTB2 (BioGRID) [PMID 33301849]; ZBTB33 (BIND) [PMID 15543138]; ZBTB47 (BioGRID) [PMID 33961781]; ZC3H18 (IntAct/BioGRID) [PMID 29298432]; ZC3HAV1 (IntAct/BioGRID) [PMID 28514442, 33961781]; ZDHHC5 (IntAct) [PMID 31402609]; ZMYND8 (BioGRID) [PMID 31753913]; ZNF330 (BioGRID) [PMID 34079125]; ZNF346 (BioGRID) [PMID 24778252]; ZNF467 (BioGRID) [PMID 33961781]; ZNF48 (BioGRID) [PMID 33961781]; ZNF622 (BioGRID) [PMID 24778252]; ZRANB1 (BioGRID) [PMID 35944360].
EBNA1BP2 is in a complex with ACTA2 (CORUM) [PMID 12777385]; ACTG2 (CORUM) [PMID 12777385]; BRIX1 (CORUM) [PMID 12777385]; DDX21 (CORUM) [PMID 12777385]; DHX9 (CORUM) [PMID 12777385]; EEF1A1 (CORUM) [PMID 12777385]; EEF2 (CORUM) [PMID 12777385]; FBL (CORUM) [PMID 12777385]; GNL3 (CORUM) [PMID 12777385]; H1-10 (CORUM) [PMID 12777385]; H1-3 (CORUM) [PMID 12777385]; H2BC14 (CORUM) [PMID 12777385]; HNRNPA1 (CORUM) [PMID 12777385]; HNRNPM (CORUM) [PMID 12777385]; HNRNPU (CORUM) [PMID 12777385]; IGF2BP1 (CORUM) [PMID 12777385]; ILF2 (CORUM) [PMID 12777385]; ILF3 (CORUM) [PMID 12777385]; LUC7L2 (CORUM) [PMID 12777385]; LYAR (CORUM) [PMID 12777385]; MYBBP1A (CORUM) [PMID 12777385]; NAP1L1 (CORUM) [PMID 12777385]; NCL (CORUM) [PMID 12777385]; NOLC1 (CORUM) [PMID 12777385]; NOP56 (CORUM) [PMID 12777385].
EBNA1BP2 is in a complex with NOP58 (CORUM) [PMID 12777385]; NPM1 (CORUM) [PMID 12777385]; PWP1 (CORUM) [PMID 12777385]; RBM28 (CORUM) [PMID 12777385]; RPL10 (CORUM) [PMID 12777385]; RPL10A (CORUM) [PMID 12777385]; RPL11 (CORUM) [PMID 12777385]; RPL12 (CORUM) [PMID 12777385]; RPL13 (CORUM) [PMID 12777385]; RPL13A (CORUM) [PMID 12777385]; RPL14 (CORUM) [PMID 12777385]; RPL15 (CORUM) [PMID 12777385]; RPL17 (CORUM) [PMID 12777385]; RPL18 (CORUM) [PMID 12777385]; RPL18A (CORUM) [PMID 12777385]; RPL19 (CORUM) [PMID 12777385]; RPL21 (CORUM) [PMID 12777385]; RPL22 (CORUM) [PMID 12777385]; RPL23 (CORUM) [PMID 12777385]; RPL23A (CORUM) [PMID 12777385]; RPL24 (CORUM) [PMID 12777385]; RPL26 (CORUM) [PMID 12777385]; RPL27 (CORUM) [PMID 12777385]; RPL27A (CORUM) [PMID 12777385]; RPL28 (CORUM) [PMID 12777385].
EBNA1BP2 is in a complex with RPL29 (CORUM) [PMID 12777385]; RPL3 (CORUM) [PMID 12777385]; RPL30 (CORUM) [PMID 12777385]; RPL31 (CORUM) [PMID 12777385]; RPL32 (CORUM) [PMID 12777385]; RPL35 (CORUM) [PMID 12777385]; RPL35A (CORUM) [PMID 12777385]; RPL36 (CORUM) [PMID 12777385]; RPL36A (CORUM) [PMID 12777385]; RPL37A (CORUM) [PMID 12777385]; RPL39 (CORUM) [PMID 12777385]; RPL4 (CORUM) [PMID 12777385]; RPL5 (CORUM) [PMID 12777385]; RPL6 (CORUM) [PMID 12777385]; RPL7 (CORUM) [PMID 12777385]; RPL7A (CORUM) [PMID 12777385]; RPL8 (CORUM) [PMID 12777385]; RPL9 (CORUM) [PMID 12777385]; RPL9P7 (CORUM) [PMID 12777385]; RPL9P8 (CORUM) [PMID 12777385]; RPLP0 (CORUM) [PMID 12777385]; RPLP1 (CORUM) [PMID 12777385]; RPLP2 (CORUM) [PMID 12777385]; RPS11 (CORUM) [PMID 12777385]; RPS12 (CORUM) [PMID 12777385].
EBNA1BP2 is in a complex with RPS13 (CORUM) [PMID 12777385]; RPS14 (CORUM) [PMID 12777385]; RPS15 (CORUM) [PMID 12777385]; RPS15A (CORUM) [PMID 12777385]; RPS16 (CORUM) [PMID 12777385]; RPS17 (CORUM) [PMID 12777385]; RPS18 (CORUM) [PMID 12777385]; RPS2 (CORUM) [PMID 12777385]; RPS23 (CORUM) [PMID 12777385]; RPS24 (CORUM) [PMID 12777385]; RPS29 (CORUM) [PMID 12777385]; RPS3A (CORUM) [PMID 12777385]; RPS6 (CORUM) [PMID 12777385]; RPS7 (CORUM) [PMID 12777385]; RPS8 (CORUM) [PMID 12777385]; RPS9 (CORUM) [PMID 12777385]; RSL1D1 (CORUM) [PMID 12777385]; SCYL2 (CORUM) [PMID 12777385]; SLC25A5 (CORUM) [PMID 12777385]; SNU13 (CORUM) [PMID 12777385]; SRP14 (CORUM) [PMID 12777385]; SRPK1 (CORUM) [PMID 12777385]; TCOF1 (CORUM) [PMID 12777385]; TOP1 (CORUM) [PMID 12777385]; TUBA1A (CORUM) [PMID 12777385].
EBNA1BP2 is in a complex with TUBB1 (CORUM) [PMID 12777385]; TUFM (CORUM) [PMID 12777385]; U2AF1 (CORUM) [PMID 12777385]; U2AF2 (CORUM) [PMID 12777385]; YBX1 (CORUM) [PMID 12777385].